ZNF596 (zinc finger protein 596)
Homo sapiens, ChEA3, Enrichr query co-occurrence library

Content: the 300 genes that most often appear with the factor in gene lists submitted for enrichment analysis

Co-occurring genes (299):
EGR1, ARHGAP42, HHAT, NCOA3, RFX3, ARRDC3, CTDSP2, TXNIP, DDR2, SERPINI1, CCNG2, ID2, CADPS2, ARRDC4, CXCL8, NFIA, SERPINB8, FGFR1, DPYSL2, DDIT4, PTP4A3, AURKB, PXDN, TP53INP1, LRIG1,
THBS1, BHLHE40, CXCL10, HOOK2, PCDHB16, DLEC1, TCP11L2, OSER1, SMIM29, CITED2, FOS, SLC7A11, FZD9, CCN2, SLFN5, NRCAM, SATB1, KLHL24, CDKN1A, ATF3, LPAR1, PCLO, METAP2, KRCC1, ABCB1,
COLEC11, NFIB, SEMA3C, TRANK1, XK, CELSR1, ANGPTL4, ZNF117, PIGU, POPDC1, DDIT3, JMY, ATOSA, TMT1A, H2BC21, YPEL3, ARID5B, NEURL1, GRAMD2B, GDF15, HECA, PNRC1, RORA, ZNF441, ZMAT1,
IFIT2, ZNF268, ZNF493, SAMD9, ZC3H6, PGF, GRAMD1C, CXCR4, VSIG2, DHX8, SYTL2, DUSP4, SOCS2, VCAN, CREBRF, RGS5, MLF2, FBXO32, PMAIP1, ZNF627, CYBRD1, DNAI4, ABCA1, CLU, LCOR,
ZNF608, PMEPA1, RGS2, NBEA, HOOK1, KLF4, HMOX1, PIK3R1, H2AC6, ZNF546, ZNF680, FN1, CHD6, CHAC1, AHR, PDE4B, SRGAP3, SESN3, CPEB2, FRY, CCDC92, DPYSL3, IFI6, VEGFA, CYP21A2,
EPRS1, WDR17, GSTA4, SASH1, SGK1, XAF1, IGIP, PDPK1, EPHA4, PBX1, SEMA6D, NFE2L3, PLK2, GSN, ID1, LEPR, ZFP14, PCMTD2, ARHGAP18, DUSP10, SLC39A10, NLRP6, CPAMD8, ATL1, IL7R,
ZNF846, TGFB2, PRKCSH, SMIM14, PLPPR3, NIBAN1, ASNS, SORBS2, CBLB, ZNF10, RGL1, IFIH1, ZFP37, TLR3, HYAL1, NUAK1, SELENOP, DDX60L, PPP1R15A, CDKN2AIP, OLFML2A, CPA4, HIVEP3, TGFBR3, IRS2,
MAST4, KCNMA1, ZBTB20, IFIT3, ZNF594, CD44, NEGR1, KCNMB3, ID3, MGLL, EPS8, POLR1G, CRISPLD2, SESN1, HDAC9, H1-2, NCALD, AMIGO2, SEMA6A, THNSL1, NR3C2, NRP1, DMD, CAB39L, CALCOCO1,
BCL6, KANSL1L, ZNF667, VLDLR, SEMA5A, BMF, BACH2, PTPN13, MTUS1, PRDM1, ENC1, ANKRA2, ZNF624, IFI44L, GPNMB, FLNB, BAZ2B, MBD5, NR4A2, ITPRID2, TENT5C, PLAG1, KDM3A, NRG1, ZFP3,
PTK2B, ANXA1, ZNF615, ARL4C, NELL2, ARHGAP24, BCL11A, YPEL2, PDE4D, RETREG1, FRAT1, LURAP1L, GCNA, PRICKLE2, ZFHX3, NT5E, RHOB, LMO7, GHR, TRPS1, NDRG1, NFKBIZ, CYP1B1, ZNF253, ITM2C,
PLCB1, NOL6, LIF, PARP8, EDN1, PCDH9, HEG1, RUNX1, YPEL1, ADAMTS1, SYNPO, ZNF33B, ZNF425, ZNF528, SESN2, ANTXR2, MEST, SORL1, ZNF711, SYNE1, PLEKHG1, KITLG, SOX9, RYR2, LMLN,
CEMIP2, IFIT1, ZNF461, ZNF623, LYRM9, PDE4DIP, MECOM, FOXP2, APOLD1, RHOU, TSC22D3, UNC5B, TNFAIP3, SLC16A6, EPHX2, KLF5, MATN2, FEM1C, SETBP1, JAK2, SORBS1, RNF141, ZNF610, BBC3
